sodium ion export across plasma membrane
Bos taurus, Gene Ontology annotations

The directed movement of sodium ions from inside of a cell, across the plasma membrane and into the extracellular region.

Identifier: GO:0036376
Synonyms: sodium ion export from cell
Parent terms: is a sodium ion transmembrane transport; is a export across plasma membrane
Aspect: biological process
Evidence codes: IBA biological aspect of ancestor; IEA electronic annotation; ISS sequence or structural similarity

Genes annotated directly (1):
- SLC9A1 (solute carrier family 9 member A1): involved in, ISS

Genes annotated directly: involved in, IBA (5):
- ATP12A (ATPase H+/K+ transporting non-gastric alpha2 subunit)
- ATP1A1 (ATPase Na+/K+ transporting subunit alpha 1)
- ATP1B2 (ATPase Na+/K+ transporting subunit beta 2)
- ATP4A (ATPase H+/K+ transporting subunit alpha)
- ATP4B (ATPase H+/K+ transporting subunit beta)

Genes annotated directly: involved in, IBA; IEA (4):
- ATP1A3 (ATPase Na+/K+ transporting subunit alpha 3)
- ATP1B1 (ATPase Na+/K+ transporting subunit beta 1)
- ATP1B3 (ATPase Na+/K+ transporting subunit beta 3)
- ATP1A2 (ATPase Na+/K+ transporting subunit alpha 2)
